Organism: Homo sapiens
Source: MSigDB 2026.2.Hs, KEGG legacy pathways

Members (16):
ACP6, ENPP3, MTMR2, RFK, TYR, ACP5, ACP2, MTMR6, FLAD1, ACP4, MTMR7, MTMR1, PHPT1, ACP3, ENPP1, ACP1

Gene list: KEGG_RIBOFLAVIN_METABOLISM
Riboflavin metabolism
Exact source: hsa00740
